Organism: Canis lupus familiaris
Source: Gene Ontology annotations
Aspect: biological process
Evidence codes: IEA electronic annotation; ISS sequence or structural similarity

Genes annotated directly (3):
- PAX8 (paired box 8): involved in, ISS
- AQP2 (aquaporin 2): involved in, IEA
- CALB1 (calbindin 1): involved in, IEA

GO term: metanephric collecting duct development
The process whose specific outcome is the progression of a collecting duct in the metanephros over time, from its formation to the mature structure. The collecting duct responds to vasopressin and aldosterone to regulate water, electrolyte and acid-base balance. The collecting duct is the final common path through which urine flows before entering the ureter and then emptying into the bladder.
Identifier: GO:0072205
Parent terms: is a collecting duct development; part of metanephros development
